adenylate cyclase-inhibiting G protein-coupled receptor signaling pathway
Homo sapiens, Gene Ontology annotations

A G protein-coupled receptor signaling pathway in which the signal is transmitted via the inhibition of adenylyl cyclase activity and a subsequent decrease in the intracellular concentration of cyclic AMP (cAMP).

Identifier: GO:0007193
Synonyms: adenylate cyclase-inhibiting GPCR signaling pathway; G protein signaling, adenylate cyclase inhibiting pathway; G protein signaling, adenylyl cyclase inhibiting pathway; G protein signalling, adenylate cyclase inhibiting pathway; G protein signalling, adenylyl cyclase inhibiting pathway; G-protein signaling, adenylate cyclase inhibiting pathway
Parent terms: is a adenylate cyclase-modulating G protein-coupled receptor signaling pathway
Child terms with annotated genes: adenylate cyclase-inhibiting dopamine receptor signaling pathway (6); adenylate cyclase-inhibiting G protein-coupled glutamate receptor signaling pathway (9); adenylate cyclase-inhibiting G protein-coupled acetylcholine receptor signaling pathway (8); adenylate cyclase-inhibiting serotonin receptor signaling pathway (10); adenylate cyclase-inhibiting opioid receptor signaling pathway (1); adenylate cyclase-inhibiting adrenergic receptor signaling pathway (5)
Aspect: biological process
Evidence codes: IBA biological aspect of ancestor; IDA direct assay; IEA electronic annotation; IGI genetic interaction; IMP mutant phenotype; ISS sequence or structural similarity; TAS traceable author statement

Genes annotated directly (71):
- ADCY10 (adenylate cyclase 10): involved in, ISS
- ADCY6 (adenylate cyclase 6): involved in, ISS; ISS (part of positive regulation of NLRP3 inflammasome complex assembly)
- ADGRG3 (adhesion G protein-coupled receptor G3): involved in, IDA PMID:33408414
- ADGRG6 (adhesion G protein-coupled receptor G6): involved in, IDA PMID:35394864
- ADORA1 (adenosine A1 receptor): involved in, IEA
- ADORA3 (adenosine A3 receptor): involved in, IDA PMID:33472058; IDA PMID:9837869
- ADRA2A (adrenoceptor alpha 2A): involved in, ISS PMID:1354394
- ADRA2B (adrenoceptor alpha 2B): involved in, IMP PMID:11056163
- ADRB3 (adrenoceptor beta 3): involved in, IDA PMID:10207024; IDA PMID:9769330; IEA
- AKAP12 (A-kinase anchoring protein 12): involved in, IMP PMID:17081159
- AKAP5 (A-kinase anchoring protein 5): involved in, IMP PMID:17081159
- APLNR (apelin receptor): involved in, IMP PMID:25639753; IEA
- APP (amyloid beta precursor protein): involved in, IDA (occurs in microglial cell; occurs in astrocyte) PMID:18723082; IDA (occurs in astrocyte; occurs in microglial cell) PMID:20141570; IGI with FPR2, MARCO PMID:20141570
- C3AR1 (complement C3a receptor 1): involved in, IDA PMID:37169960; IDA PMID:37852260
- C5AR1 (complement C5a receptor 1): involved in, IDA PMID:36806352; IDA PMID:37169960; IDA PMID:37852260
- CASR (calcium sensing receptor): involved in, IDA PMID:38326620; IDA PMID:38632411; IEA
- CHRM2 (cholinergic receptor muscarinic 2): involved in, IDA (part of G protein-coupled acetylcholine receptor signaling pathway) PMID:36690613
- CORT (cortistatin): involved in, IDA PMID:9125122; IBA
- CXCR4 (C-X-C motif chemokine receptor 4): involved in, IDA PMID:39093700
- DRD4 (dopamine receptor D4): involved in, IDA PMID:37221270
- FFAR3 (free fatty acid receptor 3): involved in, IDA PMID:14722361
- FPR2 (formyl peptide receptor 2): involved in, IGI with APP, MARCO PMID:20141570; ISS (occurs in microglial cell; occurs in astrocyte)
- GABBR1 (gamma-aminobutyric acid type B receptor subunit 1): involved in, IDA PMID:10328880; IDA PMID:987231; IEA
- GABBR2 (gamma-aminobutyric acid type B receptor subunit 2): involved in, IDA PMID:987231
- GNAI1 (G protein subunit alpha i1): involved in, IDA (part of neuropeptide signaling pathway) PMID:15331768; IDA (part of response to prostaglandin E) PMID:16204467; IDA PMID:16204467; IDA PMID:19047060; 8 more
- GNAI3 (G protein subunit alpha i3): involved in, IDA PMID:19478087; IEA
- GNAO1 (G protein subunit alpha o1): involved in, IDA PMID:29925951; IDA PMID:33408414; IDA PMID:39103320
- GPR146 (G protein-coupled receptor 146): involved in, IDA (part of regulation of cholesterol biosynthetic process) PMID:38503280; IBA
- GPR171 (G protein-coupled receptor 171): involved in, ISS (part of regulation of feeding behavior)
- GPR35 (G protein-coupled receptor 35): involved in, IDA PMID:19473985; TAS PMID:35148838; IDA PMID:35926043; ISS
- GPR37 (G protein-coupled receptor 37): involved in, IDA PMID:23690594; IBA; IEA
- GPR37L1 (G protein-coupled receptor 37 like 1): involved in, IDA PMID:23690594; IBA; IEA
- GRM7 (glutamate metabotropic receptor 7): involved in, IDA PMID:9144652
- GRM8 (glutamate metabotropic receptor 8): involved in, IDA PMID:11166323
- HCAR1 (hydroxycarboxylic acid receptor 1): involved in, IDA PMID:19047060
- HCAR3 (hydroxycarboxylic acid receptor 3): involved in, IDA PMID:37736747
- HRH4 (histamine receptor H4): involved in, IDA PMID:39333117
- HTR1B (5-hydroxytryptamine receptor 1B): involved in, IDA PMID:8882600
- HTR1D (5-hydroxytryptamine receptor 1D): involved in, IMP PMID:1652050
- HTR1E (5-hydroxytryptamine receptor 1E): involved in, IMP PMID:21422162
- HTR1F (5-hydroxytryptamine receptor 1F): involved in, IMP PMID:21422162
- LPAR1 (lysophosphatidic acid receptor 1): involved in, ISS; IEA
- MARCO (macrophage receptor with collagenous structure): involved in, ISS (occurs in astrocyte; occurs in microglial cell); IEA
- MCHR1 (melanin concentrating hormone receptor 1): involved in, TAS PMID:10421367; IDA PMID:38710677; IDA PMID:39616153
- MRGPRD (MAS related GPR family member D): involved in, IDA PMID:23091359; IDA PMID:35840655
- MRGPRX1 (MAS related GPR family member X1): involved in, IDA PMID:28223516; IDA PMID:37591889
- MRGPRX2 (MAS related GPR family member X2): involved in, IDA PMID:34789874; IDA PMID:34789875
- MTNR1A (melatonin receptor 1A): involved in, IDA PMID:10531408; IBA
- NMUR1 (neuromedin U receptor 1): involved in, IDA (part of neuropeptide signaling pathway) PMID:15331768
- NMUR2 (neuromedin U receptor 2): involved in, IDA (part of neuropeptide signaling pathway) PMID:15331768
- NPY (neuropeptide Y): involved in, IDA PMID:1321422; IDA PMID:7559383
- NPY1R (neuropeptide Y receptor Y1): involved in, TAS PMID:1321422; IDA PMID:35165283; IDA PMID:35507650
- NPY2R (neuropeptide Y receptor Y2): involved in, IDA PMID:35507650; IDA PMID:7559383; IEA
- OPN3 (opsin 3): involved in, IDA PMID:31380578; IDA (occurs in keratinocyte) PMID:36869204; IMP PMID:39951488
- OPN4 (opsin 4): involved in, IDA PMID:35274137; IEA
- OPN5 (opsin 5): involved in, ISS
- OPRK1 (opioid receptor kappa 1): involved in, TAS PMID:7624359
- OPRL1 (opioid related nociceptin receptor 1): involved in, TAS PMID:10965058; IMP PMID:12568343; IMP PMID:8137918
- OPRM1 (opioid receptor mu 1): involved in, IDA PMID:20525224
- OXER1 (oxoeicosanoid receptor 1): involved in, IDA PMID:12065583
- OXTR (oxytocin receptor): involved in, IDA PMID:35241813; IDA PMID:35851571
- P2RY1 (purinergic receptor P2Y1): involved in, IEA; ISS PMID:11390975
- P2RY12 (purinergic receptor P2Y12): involved in, IMP PMID:12578987
- PDE2A (phosphodiesterase 2A): involved in, IDA PMID:17329248
- PRKACA (protein kinase cAMP-activated catalytic subunit alpha): involved in, IDA (part of positive regulation of cholesterol biosynthetic process) PMID:38503280
- PTGER4 (prostaglandin E receptor 4): involved in, IDA PMID:16204467
- RGS1 (regulator of G protein signaling 1): involved in, TAS PMID:10480894
- RXFP2 (relaxin family peptide receptor 2): involved in, IEA
- S1PR1 (sphingosine-1-phosphate receptor 1): involved in, IEA
- SMO (smoothened, frizzled class receptor): involved in, IDA PMID:31168089; IDA PMID:32929279; IEA
- TAAR1 (trace amine associated receptor 1): involved in, IDA PMID:37935376; IDA PMID:37963465; IEA

Genes annotated directly: involved in, IBA (6):
GNAI2, GPR176, INSL3, PALM, PSAP, PSAPL1

Complexes and other annotated entities (1):
- GABA-B receptor complex: involved in, IDA PMID:987231

Further genes annotated to more specific terms (20):
HTR1A CHRM5 GRM3 ADRA2C HRH3 CHRM1 GRM2 DRD2 HTR4 GRM1 GRM5 GRM4 CHRM3 GRM6 CHRM4 ADRB2 GRIK3 HTR5A FLNA DRD3
